increased circulating free fatty acids level
Rattus norvegicus, Rat Genome Database, Mammalian Phenotype annotations

higher than normal levels of the fatty acids which occur in plasma as a result of lipolysis in adipose tissue or when plasma triacyglycerols are taken into tissues

Identifier: MP:0001554
Synonyms: increased circulating free fatty acid level; increased circulating non-esterified fatty acids level; increased FFA level; increased UFA level; increased unesterified fatty acids level
Parent terms: is a abnormal circulating free fatty acids level; is a increased fatty acids level

Genes whose perturbation gives this phenotype (3):
- Gck (glucokinase): PMID:10512368
- Ldlr (low density lipoprotein receptor): PMID:28469073
- Mc4r (melanocortin 4 receptor): PMID:24400148
